cysteinyl leukotriene receptor activity
Homo sapiens, Gene Ontology annotations

Combining with a cysteinyl leukotriene to initiate a change in cell activity. Cysteinyl leukotrienes are leukotrienes that contain a peptide group based on cysteine.

Identifier: GO:0001631
Synonyms: CysLT receptor
Parent terms: is a leukotriene receptor activity
Aspect: molecular function
Evidence codes: IBA biological aspect of ancestor

Genes annotated directly (2):
- CYSLTR1 (cysteinyl leukotriene receptor 1): enables, IBA
- CYSLTR2 (cysteinyl leukotriene receptor 2): enables, IBA
